Organism: Mus musculus
Source: TFLink, small- and large-scale evidence

Targets (2906):
1700020L13Rik 1700056E22Rik 1810010H24Rik 1810024B03Rik 1810049J17Rik 2010109A12Rik 2700049A03Rik 3110070M22Rik 4930507D05Rik 4930519P11Rik 4930524J08Rik 4930558K02Rik 4931422A03Rik 4933424G06Rik A330017A19Rik A930002H24Rik A930003A15Rik AA474408 Aagab Aak1 Abca2 Abcb1a Abcb6 Abcc1 Abcc10
Abcc5 Abcd3 Abhd10 Abhd16a Abhd17b Abi1 Abl1 Abl2 Ablim1 Abr Abraxas1 Acaca Acacb Acad10 Acad11 Acad8 Acadl Acadm Acads Acap2 Acap3 Acbd5 Acd Acot13 Acox1
Actg1 Actl6a Actl6b Actn3 Actr1b Actr3b Acvr1 Acyp2 Adam22 Adam9 Adamts1 Adat2 Adck2 Add3 Adgrb3 Adgrg6 Adh5 Adnp Adnp2 Adprm Adrm1 Adsl Aebp2 Afdn Aff1
Aff4 Afg1l Afg2a Afg3l1 Agbl3 Agfg1 Aggf1 Agk Agpat3 Agps Agtpbp1 Ahctf1 Ahsa2 Aig1 Aimp1 Ak3 Ak6 Akain1 Akap13 Akap17b Akap9 Akirin1 Akna Akr1b1 Akt1s1
Akt2 Akt3 Aktip Alas1 Aldh4a1 Alg1 Alg10 Alg2 Alg5 Alg6 Alkbh2 Alkbh5 Alpk3 Als2 Alyref Ambra1 Amdhd2 Amer3 Amfr Amotl2 Ampd2 Anapc1 Anapc10 Anapc11 Anapc13
Anapc5 Ank1 Ankhd1 Ankib1 Ankk1 Ankle2 Ankmy2 Ankrd12 Ankrd13a Ankrd17 Ankrd50 Ankrd54 Anp32a Anp32e Antxr2 Anxa2 Ap1ar Ap1g1 Ap1s2 Ap2a2 Ap2b1 Ap3m1 Ap3s1 Ap4m1 Ap5m1
Ap5z1 Apaf1 Apba1 Apbb2 Apc Aph1a Aplp2 Apmap Apobec1 Aqr Arf3 Arf4 Arfgap2 Arhgap11a Arhgap21 Arhgap23 Arhgap31 Arhgap42 Arhgef11 Arhgef12 Arhgef17 Arhgef19 Arhgef2 Arhgef9 Arid1a
Arid1b Arid2 Arid3b Arid4a Arid4b Arl1 Arl2bp Arl5b Arl6ip6 Armh3 Arnt Arpc4 Arrb2 Arrdc3 Art3 Asah1 Asap1 Asb1 Asb3 Ascc1 Asf1a Ash1l Ash2l Asns Asnsd1
Asphd1 Aspscr1 Atat1 Ate1 Atf2 Atf5 Atf7 Atg101 Atg12 Atg16l2 Atg2a Atg4c Atic Atl1 Atosa Atp5f1b Atp5mc1 Atp5mc3 Atp5mk Atp5pd Atp5pf Atp6v0a2 Atp6v0b Atp6v0c Atp6v1a
Atp6v1b2 Atp6v1c1 Atp6v1d Atp6v1g2 Atp8a1 Atp8b2 Atpaf2 Atpsckmt Atraid Atrnl1 Atrx Atxn2 Atxn3 Atxn7l2 Atxn7l3 Aven Axin1 Axin2 Azi2 Azin1 B3galt6 B4galt2 B4galt3 B930094E09Rik Bach1
Bag1 Bag4 Bag5 Bag6 Bahcc1 Baiap2 Banf1 Barhl1 Batf2 Baz1a Baz2b Bbc3 Bbip1 Bbs12 Bbs9 Bbx BC035044 BC049762 Bcap29 Bccip Bckdk Bcl2l1 Bcl2l12 Bcl6 Bcl7a
Bcl7b Bdnf Bdp1 Becn1 Bend3 Bicd1 Birc2 Birc3 Birc6 Blmh Bltp3a Blvra Bmi1 Bmpr2 Bnc2 Bnip1 Bod1 Bola1 Bora Braf Brap Brat1 Brd10 Brd2 Brd3
Brd4 Brd7 Brf2 Brinp1 Brix1 Brme1 Brpf3 Bscl2 Btbd10 Btbd3 Btbd8 Btf3 Btf3l4 Bud31 Bzw1 Bzw2 C1d C2 C730034F03Rik Cab39 Cab39l Cacng2 Cacng3 Cad Calb1
Calcoco1 Calm1 Calm2 Calm3 Camkk2 Camkmt Camsap2 Cand1 Canx Capn10 Capn2 Caprin1 Capza1 Carmil1 Casp8ap2 Cast Catsper2 Cav1 Cav2 Cbfa2t2 Cbfa2t3 Cbfb Cbx6 Cby1 Ccdc112
Ccdc122 Ccdc124 Ccdc134 Ccdc146 Ccdc148 Ccdc18 Ccdc47 Ccdc59 Ccdc71 Ccdc77 Ccdc85c Ccdc88a Ccdc9 Ccdc92b Ccl25 Ccn5 Ccna2 Ccnb1 Ccnd2 Ccndbp1 Ccne2 Ccng1 Ccng2 Ccni Ccnjl
Ccnk Ccnl2 Ccnt2 Ccny Cct4 Cct5 Cct8 Ccz1 Cd151 Cd164 Cd276 Cd2ap Cd34 Cd63 Cd99l2 Cdadc1 Cdc16 Cdc20 Cdc25a Cdc26 Cdc40 Cdc42bpa Cdc42se1 Cdc42se2 Cdc7
Cdc73 Cdca2 Cdca7 Cdca7l Cdh24 Cdipt Cdiptos Cdk12 Cdk14 Cdk16 Cdk2ap1 Cdk4 Cdk5rap2 Cdk6 Cdk9 Cdkl2 Cdkl3 Cdkn1a Cdkn2a Cdkn2c Cdon Cdpf1 Cds2 Cdt1 Cdv3
Cebpg Cebpzos Cecr2 Celf2 Celf5 Celf6 Cenpe Cenph Cenpn Cenpp Cep104 Cep126 Cep152 Cep350 Cep57 Cep76 Cep83 Cep85l Cers5 Cetn4 Cfap119 Cfap221 Cfap77 Cfap97 Cflar
Chaf1b Chchd2 Chchd5 Chchd7 Chd1l Chd2 Chd9 Chka Chkb Chmp3 Chmp5 Chmp6 Chpf Chpf2 Chrnb2 Chtf8 Chtop Chuk Churc1 Ciart Cideb Cilk1 Cimip2b Cip2a Cisd2
Ciz1 Ckap5 Ckmt1 Cks1b Clcc1 Clcn3 Clcn6 Clcn7 Cldn12 Cldnd1 Clec2i Clhc1 Clic1 Clint1 Clk2 Cln8 Clpsl2 Clpx Cltb Cltc Cluh Cmas Cmc2 Cmpk1 Cmtr1
Cnbd2 Cnep1r1 Cnih2 Cnn3 Cnnm4 Cnot11 Cnot2 Cnot3 Cnot4 Cnot6 Cnot6l Cnot7 Cnot8 Cnppd1 Cnpy3 Cnpy4 Cnst Coa8 Cobl Cobll1 Cog2 Cog3 Cog4 Cog8 Col12a1
Col4a2 Col8a1 Col8a2 Commd1 Commd1b Commd7 Comt Cops4 Cops5 Cops9 Copz2 Coq10b Coq2 Cox18 Cox6c Cox7c Coxfa4 Cpeb1 Cpeb2 Cpeb3 Cplane1 Cplx1 Cplx3 Cpne1 Cpne2
Cpne4 Cpne9 Cpsf2 Cpsf4 Cpsf7 Cr1l Cramp1 Creb1 Creb3 Crebzf Crem Cript Crk Crlf3 Crls1 Crot Crtc2 Cry1 Cry2 Cryl1 Cryz Cryzl1 Cse1l Csgalnact2 Csnk1a1
Csnk1e Cspp1 Cst7 Ctbp2 Ctc1 Ctcf Ctnna1 Ctnna3 Ctnnb1 Ctnnd1 Ctsz Ctxn2 Cul2 Cul4a Cux1 Cwc22 Cwc27 Cxcl1 Cxcl12 Cyb5d2 Cyb5r1 Cyb5r4 Cycs Cyhr1 Cyp39a1
Cyp51 Cyth1 Cyth2 Cytip D16Ertd472e D2hgdh D3Ertd751e Dagla Dalrd3 Dap Dap3 Dazap1 Dbf4 Dbp Dbr1 Dcaf13 Dcaf8 Dclre1a Dcp2 Dctn1 Dctn3 Dcun1d3 Dcun1d4 Ddhd2 Ddit3
Ddx18 Ddx19b Ddx39a Ddx39b Ddx42 Ddx54 Ddx55 Ddx6 Dek Dennd10 Dennd11 Dennd5a Dennd5b Depdc1b Derl1 Derl2 Derpc Desi1 Dffb Dgat2 Dgcr8 Dhps Dhrs1 Dhrs3 Dhx30
Dhx36 Dhx38 Dhx9 Diablo Diaph1 Diaph3 Dicer1 Dido1 Dipk1b Dipk2a Dis3l Dis3l2 Disp2 Dlat Dlg1 Dlgap1 Dlgap4 Dlk2 Dlst Dna2 Dnaaf10 Dnai1 Dnaja1 Dnaja2 Dnajb11
Dnajb12 Dnajb2 Dnajb4 Dnajb5 Dnajc1 Dnajc17 Dnajc5 Dnajc9 Dnm2 Dnm3 Dnmt1 Dnmt3a Dock3 Dohh Dok2 Dolpp1 Dot1l Dpf2 Dph7 Dpm1 Dpp9 Dpysl3 Dr1 Drap1 Drc3
Drc8 Drg2 Drosha Dsel Dtnb Dtwd1 Dtx3 Dusp1 Dusp10 Dusp16 Dusp6 Dut Duxf4 Dym Dync2h1 Dynll1 Dynll2 Dynlt1 Dyrk1a Dyrk1b Dyrk3 E2f2 E2f3 E2f8 Eaf1
Eaf2 Ebag9 Ecd Ece1 Ecel1 Eci1 Ecpas Edc3 Edrf1 Eed Eef1a1 Eef1d Eef1g Eeig1 Efcab14 Efr3a Egln2 Ehbp1 Ehd2 Ehmt1 Ehmt2 Ei24 Eif1 Eif1a Eif2a
Eif2ak4 Eif3b Eif3c Eif3j1 Eif4a1 Eif4a2 Eif4e Eif4ebp2 Eif4g1 Eif4g2 Eif5 Eif5a Elac2 Elapor1 Elavl1 Elavl2 Elf1 Elf2 Elob Elp2 Elp5 Emc3 Emc8 Emd Emx2
Endov Engase Eno1 Enpp1 Entpd7 Eogt Ep300 Ep400 Epb41l5 Epc1 Epha2 Epo Eps15 Erap1 Erbin Erc1 Ercc4 Erg28 Erlec1 Erlin1 Ermard Ermardl1 Ermardl2 Ermp1 Ero1a
Etv5 Ewsr1 Exd2 Exoc2 Exoc6b Exosc1 Exosc2 Exosc7 Exosc8 Ext2 Eya1 Eya4 Ezh1 Ezr Fads1 Fahd1 Fam114a1 Fam120a Fam149b Fam162a Fam168b Fam171a1 Fam20b Fam221b Fam227a
Fam227b Fam229b Fam32a Fam3c Fam43a Fam50a Fam53a Fam53b Fam53c Fam89a Fancb Fancd2 Fance Fanci Far1 Faxc Fbl Fbxl14 Fbxl18 Fbxl19 Fbxl3 Fbxo10 Fbxo11 Fbxo24 Fbxo28
Fbxo3 Fbxo30 Fbxo31 Fbxo33 Fbxo36 Fbxo4 Fbxo7 Fbxo9 Fbxw11 Fbxw2 Fchsd2 Fdft1 Fen1 Fermt2 Fgd4 Fgf2 Fgfr1 Fgfr2 Fhip2b Fhod3 Fignl1 Filip1l Fimp1 Fip1l1 Fkbp1a
Fkbp3 Fkbp8 Flcn Flywch2 Fmr1 Fnbp1 Fndc3a Fndc3b Fndc4 Fnip1 Fntb Focad Fos Fosl1 Fosl2 Foxn3 Foxp1 Foxp4 Frat1 Frat2 Frmd4a Frmd6 Fst Ftl1 Fto
Fubp1 Furin Fus Fxn Fxr1 Fxr2 Fzd4 Fzr1 G2e3 G6pdx Gabarapl1 Gabarapl2 Gabpb1 Gadd45a Gadd45b Galk2 Galns Galnt10 Galnt11 Galnt13 Galnt9 Gan Gapdh Gar1 Gatad2b
Gbe1 Gbp8 Gbp9 Gcc2 Gclm Gdf9 Gdi1 Get3 Gga2 Ggact Ggnbp2 Ggps1 Ggta1 Ghr Gipc1 Git2 Gla Glcci1 Gle1 Gli3 Glipr1 Glis3 Glmn Glo1 Glra1
Glra3 Gls Glul Glyr1 Gm10190 Gm10382 Gm10715 Gm10717 Gm10719 Gm10721 Gm10722 Gm10762 Gm11168 Gm11175 Gm13274 Gm19426 Gm20403 Gm20547 Gm20715 Gm21738 Gm2237 Gm26596 Gm27021 Gm27029 Gm28036
Gm28041 Gm28047 Gm28778 Gm29394 Gm29427 Gm42878 Gm49486 Gm5447 Gm5475 Gm7008 Gm9758 Gm9903 Gm9955 Gm9958 Gmds Gmeb2 Gmnn Gmpr Gnai2 Gnaq Gnas Gnb2 Gng10 Gng3 Gng5
Gnl1 Gnl3 Gnpnat1 Golga5 Golim4 Gopc Gorasp2 Gosr2 Gpatch11 Gpatch2 Gpc1 Gphn Gpn2 Gpr107 Gpr137c Gpr158 Gpr19 Gpr63 Gpr85 Gprin3 Gps2 Gpsm2 Gpx1 Gpx4 Greb1l
Grin1 Gripap1 Grk2 Grk6 Grpel2 Grsf1 Gsk3b Gsn Gstp1 Gstz1 Gtf2a1 Gtf2a2 Gtf2h1 Gtf2i Gtf2ird2 Gtf3c3 Gtf3c4 Gtf3c5 Gtpbp1 Gtpbp6 Guk1 H13 H1f4 H2-T23 H2ac11
H2ac13 H2ac18 H2ac21 H2ac22 H2ac23 H2ac4 H2ac6 H2ac7 H2ac8 H2az1 H2az2 H2bc12 H2bc18 H2bc21 H2bc3 H2bc4 H2bc7 H3c1 H3c2 H4c1 Hacd1 Hace1 Hagh Hap1 Haus3
Hbp1 Hccs Hdac1 Hdac7 Hddc2 Hdgf Hdhd2 Hdlbp Hectd1 Hells Hemk2 Herc1 Herc2 Hes1 Hexd Hexim1 Hexim2 Hip1r Hipk2 Hipk3 Hist1h2ap Hivep1 Hk1 Hk2 Hlx
Hmbox1 Hmcn2 Hmg20b Hmgb1 Hmgb2 Hmgcr Hmmr Hnrnpd Hnrnpf Hnrnph1 Hnrnph2 Hnrnph3 Hnrnpk Hnrnpl Hnrnpll Hnrnpr Hnrnpu Hnrnpul1 Homer1 Homer3 Hook2 Hook3 Hoxc9 Hoxd10 Hpca
Hpf1 Hps4 Hps5 Hrh3 Hsd17b12 Hsp90aa1 Hsp90ab1 Hspa13 Hspa5 Hspa8 Hspe1 Hspg2 Hsph1 Htr1d Hus1 Hyal2 Hyi Ica1 Ica1l Ice2 Id3 Id4 Idh1 Idua Ier5
Ier5l Ifi47 Ifih1 Ifnar2 Ifngr1 Ift140 Ift25 Ift27 Ift46 Ift54 Ift80 Igf1r Igf2bp2 Igfbp2 Igfbp7 Ighmbp2 Ihh Ikbip Ikbkg Ikzf2 Il4i1 Il6st Ilrun Immp1l Inava
Ing2 Ing3 Ing5 Inha Ino80d Inpp1 Inpp4a Inpp5b Inpp5f Ints13 Ints5 Ints7 Ints9 Invs Ip6k1 Ip6k2 Ipo4 Iqce Iqch Iqsec1 Irak1 Irf1 Irf3 Irx1 Isca1
Isg20l2 Ism1 Isoc1 Itga8 Itgav Itgb1 Itgb3bp Itm2b Itpr3 Itsn1 Jak3 Jarid2 Jmjd1c Jmjd6 Jpt2 Kansl1 Kat7 Katnal1 Kbtbd2 Kbtbd8 Kcnab2 Kcnb1 Kcnc1 Kctd17 Kctd18
Kctd2 Kctd20 Kctd6 Kctd9 Kdg4 Kdm1a Kdm3a Kdm4d Kdm5a Kdm6a Keap1 Kif13a Kif20a Kif21b Kif2a Kif3a Kif5b Kifc2 Klf13 Klf4 Klf7 Klhdc1 Klhdc2 Klhdc4 Klhdc8b
Klhl12 Klhl22 Klhl28 Kmt2d Kmt2e Kmt5a Kmt5b Kmt5c Kpna1 Kpna2 Kpna4 Kpnb1 Kptn Krcc1 Kremen1 Krit1 Kxd1 L3mbtl2 L3mbtl3 Lacc1 Lamc1 Lancl2 Lap3 Large1 Larp1b
Lars1 Lars2 Lats2 Lca5 Lcmt2 Lcorl Ldlrad4 Leprot Lhfpl5 Lhx3 Lhx6 Lias Lig4 Limk1 Litaf Lix1l Lmbr1 Lmbr1l Lmbrd1 Lmo2 Lpar1 Lrch4 Lrig2 Lrmda Lrp11
Lrp12 Lrp6 Lrp8 Lrpprc Lrrc41 Lrrc42 Lrrc47 Lrrc4c Lrrc59 Lrrc8d Lrrfip2 Lrrk2 Lrsam1 Lsg1 Lsm1 Lsm4 Lsm5 Ltbp1 Ltbr Ltv1 Luc7l Luc7l2 Luzp1 Lyrm1 Lyrm2
Lyset Lzic Lztfl1 M6pr Macir Maco1 Macrod2 Mad2l1 Madd Maea Maff Magi1 Magi2 Maip1 Maml1 Man1b1 Manf Map1lc3a Map1lc3b Map2k3 Map2k5 Map3k1 Map3k12 Map3k20 Map3k4
Map3k7 Map3k8 Map7d1 Mapda Mapk14 Mapk8ip2 Mapkap1 Mapkapk5 Marchf4 Marchf5 Marchf6 Marchf7 Mark2 Mars1 Maskbp3 Mast1 Mast4 Mastl Mat2a Mau2 Mbd5 Mbd6 Mblac1 Mbnl1 Mbp
Mbtd1 Mcat Mcm10 Mcm4 Mcm7 Mdfic Mdm2 Mdm4 Me3 Mea1 Meaf6 Mecom Mecr Med13 Med13l Med22 Med25 Med28 Med7 Med8 Mef2a Mef2c Megf9 Meis1 Meis3
Men1 Met Metap1 Mettl21a Mettl23 Mettl25 Mettl25b Mettl28 Mettl8 Mff Mfsd11 Mgat4b Mgme1 Mgrn1 Mia2 Mical1 Micos10 Midn Mief1 Mif4gd Miga1 Mindy1 Mis12 Mis18a Mix23
Mki67 Mknk1 Mkrn2 Mlec Mllt10 Mllt11 Mlst8 Mmadhc Mmd Mme Mmp11 Mmp14 Mms22l Moap1 Mob1b Mob2 Mocs3 Mogs Morc2a Morc4 Morf4l1 Mospd2 Mpc1 Mpst Mpv17l
Mpzl1 Mreg Mroh8 Mrpl1 Mrpl13 Mrpl14 Mrpl15 Mrpl18 Mrpl21 Mrpl32 Mrpl33 Mrpl39 Mrpl44 Mrpl46 Mrpl47 Mrpl48 Mrpl51 Mrpl58 Mrps11 Mrps15 Mrps16 Mrps18a Mrps18b Mrps27 Mrps35
Mrtfb Msantd3 Msh3 Msh5 Msi2 Msl1 Msl2 Mta2 Mtch1 Mtch2 Mtdh Mterf3 Mtf1 Mtf2 Mtfr1 Mtg2 Mthfr Mthfsd Mtmr1 Mtmr14 Mtmr2 Mtmr3 Mtmr4 Mtnap1 Mtrf1l
Mttp Mvb12b Mxra7 Myc Mycbp Mycbp2 Myh9 Myl12a Myl12b Myl4 Myl6 Myo19 Myo1g Myo5a Myo6 Mysm1 N4bp2 Naa12 Naa15 Naa35 Nab2 Nabp2 Nacc2 Nat10 Naxd
Nbea Nbn Ncam2 Ncapd2 Ncbp2 Nck1 Nckap1 Nckap5l Ncln Ncoa1 Ncoa4 Ncor2 Ndfip2 Ndrg1 Ndufa10 Ndufa12 Ndufa7 Ndufb11 Ndufb5 Ndufs6 Nedd4 Nek2 Nek6 Nelfcd Nemp2
Nf2 Nfatc2 Nfatc2ip Nfatc3 Nfe2l1 Nfkb1 Nfs1 Nfu1 Nfyb Ngly1 Nhlrc3 Nhs Niban1 Nip7 Nipa2 Nkapd1 Nktr Nmbr Nmd3 Nmnat1 Nmral1 Nmrk1 Noa1 Nol8 Nono
Nop56 Nox4 Npepps Nphp3 Nphp4 Npr2 Npr3 Nptn Nptxr Nqo1 Nqo2 Nr2c1 Nr2c2 Nr2f6 Nr6a1 Nrdc Nrip1 Nrp2 Nrsn1 Nrxn1 Nsd3 Nsf Nsfl1c Nsmaf Nsmce2
Nsmce4a Nsun2 Nsun3 Nsun6 Nt5e Nt5m Nuak2 Nub1 Nubp1 Nucks1 Nucleolin Nudcd1 Nudcd2 Nudt16 Nudt18 Nudt19 Nudt6 Nudt8 Nufip2 Nup153 Nup35 Nup88 Nup93 Nxn Nxph1
Nxt2 Oard1 Oaz1 Oaz2 Obsl1 Ocel1 Ociad1 Ocrl Odf2 Odr4 Oga Ogdhl Ogfod3 Ogfr Ogfrl1 Ola1 Olfm1 Olfm3 Opa3 Orai1 Orai3 Orc6 Orm1 Orm3 Ormdl1
Osbpl1a Osbpl6 Oser1 Osmr Ostm1 Otub1 Otud4 Oxr1 Oxsm P2rx3 P3h2 Pabpc4 Pabpn1 Pacrg Pacrgl Pafah1b1 Paip2 Pakap Pals2 Pam Pan3 Pank2 Paqr3 Pard3 Pard6a
Pard6g Parg Parp8 Paxip1 Pbk Pbld1 Pbld2 Pbx1 Pcbd2 Pcbp1 Pcdhgc4 Pced1b Pcgf1 Pcgf5 Pcid2 Pclo Pcmt1 Pcna Pcnx1 Pcolce Pcsk7 Pcyox1l Pcyt1a Pdap1 Pdcd2
Pdcd6ip Pdcl Pde4a Pde4d Pde8a Pdf Pdgfc Pdia3 Pdia5 Pdik1l Pdlim1 Pdlim5 Pdlim7 Pds5a Pdss2 Peds1 Peli1 Pelp1 Per2 Pex11b Pex12 Pex13 Pex3 Pex7 Pfdn4
Pfkfb2 Pfn1 Pfn2 Pgap2 Pgap6 Pgbd5 Pgp Phf1 Phf12 Phf14 Phf20l1 Phf21a Phf23 Phf5a Phip Phka2 Phkb Phrf1 Phtf1 Phyhipl Pi4kb Pias3 Pias4 Pibf1 Picalm
Pick1 Pidd1 Piezo1 Pigc Pigl Pigp Pigq Pigw Pih1d2 Pik3ca Pik3cb Pik3r1 Pik3r2 Pik3r3 Pimreg Pin1 Pinlyp Pip4k2a Pip4k2b Pithd1 Pitpnm2 Pknox1 Pkp4 Pla2g6 Plaa
Plag1 Plagl1 Plcb1 Plcb3 Plcg1 Plcl1 Pld1 Pld2 Plek Plekha4 Plekhh3 Plekhm3 Plekho1 Plk3 Plod3 Pltp Plxna3 Plxnc1 Pmm2 Pmpcb Pms1 Pmvk Pno1 Pnpla2 Pnrc1
Pnrc2 Poglut3 Pole4 Polg Polh Poli Polk Poln Polr1a Polr1g Polr2a Polr2b Polr2i Polr2l Polr2m Polr3d Pomgnt1 Pomp Pon2 Pop1 Por Ppan Ppard Ppdpf Ppfia3
Ppfibp1 Pphln1 Ppid Ppig Ppip5k2 Ppm1d Ppm1l Ppm1m Ppp1cc Ppp1r10 Ppp1r13l Ppp1r15a Ppp1r16a Ppp1r8 Ppp1r9b Ppp2r1b Ppp2r3d Ppp3ca Ppp4r1 Pprc1 Ppt2 Pqbp1 Prag1 Prdm11 Prdm5
Prdx2 Prdx6 Preb Prelid1 Prepl Prex2 Prf1 Prkaa1 Prkacb Prkag2 Prkar1b Prkar2a Prkci Prkdc Prkx Procr Pros1 Proser1 Prpf19 Prpf38b Prpf4 Prpf40a Prpf8 Prpsap2 Prr14l
Prr3 Prrc2a Prrc2c Prrg4 Prxl2c Psd3 Psen1 Psenen Psip1 Psma7 Psmb1 Psmb7 Psmb8 Psmc3 Psmd1 Psmd11 Psmd12 Psmd14 Psmd4 Psmd5 Psme2 Psme3 Psme3ip1 Psme4 Psmg1
Psmg2 Psrc1 Ptbp1 Ptbp3 Ptcd1 Ptcd2 Ptcd3 Ptch1 Ptges3l Ptov1 Ptp4a2 Ptpdc1 Ptpn11 Ptpn2 Ptpn21 Ptpn22 Ptpn4 Ptpra Ptprm Ptprn Pttg1ip Pura Purg Pus10 Pus7
Pusl1 Pwwp2a Pwwp3a Pxk Pygo2 Pym1 Pyurf Qars1 Qdpr Qki Qrich1 R3hdm1 Rab11a Rab11fip2 Rab11fip3 Rab12 Rab13 Rab14 Rab1a Rab21 Rab22a Rab23 Rab28 Rab2b Rab33b
Rab34 Rab3d Rab3gap2 Rab40c Rab4a Rab4b Rab7 Rab9 Rabep1 Rabgap1 Rabggta Rabggtb Rac1 Racgap1 Rad1 Rad17 Rad18 Rad52 Rad54b Raf1 Rai1 Ralgapa2 Ralgds Raly Ran
Ranbp1 Ranbp17 Ranbp9 Rap1b Rapgef2 Rapgef6 Rarg Rars1 Rasa1 Rb1cc1 Rbbp4 Rbbp6 Rbbp7 Rbis Rbl1 Rbm12 Rbm15b Rbm25 Rbm33 Rbm39 Rbm47 Rbsn Rcan1 Rcc1 Rcc2
Rce1 Rchy1 Recql Reps1 Rere Resf1 Rest Retreg1 Retreg3 Rev3l Rffl Rfk Rft1 Rfx2 Rfx5 Rfxap Rgl1 Rhbdd3 Rhobtb3 Rhot1 Ribc1 Rictor Rida Rif1 Riok3
Ripk1 Rita1 Rlf Rmdn1 Rmi1 Rmi2 Rmnd1 Rmnd5a Rnase6 Rnaseh2a Rnaseh2b Rnaseh2c Rnasek Rnf10 Rnf103 Rnf114 Rnf126 Rnf128 Rnf139 Rnf145 Rnf149 Rnf170 Rnf19b Rnf20 Rnf214
Rnf215 Rnf220 Rnf38 Rnf4 Rnf44 Rnf8 Rnls Ro60 Romo1 Ropn1l Rpain Rpap2 Rpgrip1l Rph3a Rpia Rpl10 Rpl11 Rpl12 Rpl13 Rpl13a Rpl19 Rpl22 Rpl22l1 Rpl26 Rpl27
Rpl27a Rpl28 Rpl3 Rpl31 Rpl35 Rpl5 Rpl6 Rpl7a Rpl9 Rplp0 Rplp2 Rpn1 Rpn2 Rprd1b Rprd2 Rps10 Rps14 Rps15a Rps16 Rps17 Rps19 Rps20 Rps21 Rps27l Rps6ka1
Rps6ka3 Rps8 Rps9 Rptor Rpusd4 Rras Rreb1 Rrp7a Rsrc1 Rsrp1 Rsu1 Rtbdn Rtn3 Rtn4 Rtn4r Rufy1 Rufy2 Rundc3a Rundc3b Runx1t1 Runx2 Rusc2 Rwdd2b Rxrb Rxylt1
S100pbp Safb Safb2 Samd4 Sanbr Sat1 Sbf2 Sc5d Scaf1 Scaf11 Scaf4 Scaf8 Scai Scamp5 Scap Scg2 Scgn Sclt1 Scly Scmh1 Sco1 Scrt1 Scyl1 Scyl3 Sdc2
Sdcbp Sde2 Sdf4 Sdhd Sec16b Sec22c Sec24a Sec31a Sec31b Sec61a2 Sec61b Sec63 Secisbp2 Selenoh Selenop Selenot Selenow Sema3c Senp1 Senp2 Senp6 Senp7 Sephs1 Sepsecs Septin10
Septin11 Septin2 Serbp1 Serinc1 Serinc3 Sertad1 Sertad2 Set Setd2 Setd5 Setdb2 Sez6 Sez6l2 Sf1 Sfi1 Sfmbt2 Sfpq Sfr1 Sfswap Sfxn1 Sgce Sgms1 Sgpl1 Sgtb Sh2b3
Sh3bp5l Sh3d19 Sh3kbp1 Shank1 Shc4 Shf Shisa4 Shld2 Shoc2 Sidt2 Sigmar1 Sik3 Sike1 Sin3a Sinhcaf Sirt7 Ska2 Ska3 Skil Skp1 Skp2 Slbp Slc12a4 Slc15a4 Slc16a6
Slc18b1 Slc20a1 Slc22a4 Slc25a12 Slc25a27 Slc25a3 Slc25a40 Slc25a46 Slc25a51 Slc29a1 Slc30a4 Slc30a9 Slc31a2 Slc33a1 Slc35a1 Slc35a3 Slc35a5 Slc35d1 Slc35e1 Slc35e2 Slc35f5 Slc36a4 Slc37a3 Slc37a4 Slc38a1
Slc38a2 Slc39a13 Slc39a6 Slc39a7 Slc3a2 Slc44a1 Slc48a1 Slc5a6 Slc66a1 Slc6a17 Slc6a8 Slc9a8 Slco3a1 Slirp Slit2 Slmap Sltm Smad5 Smad7 Smarcal1 Smarcc1 Smarcd1 Smarce1 Smc3 Smc5
Smchd1 Smcr8 Smg1 Smg7 Smim10l1 Smim19 Smn1 Smo Sms Smu1 Smyd3 Sned1 Snrnp40 Snrpa Snrpa1 Snrpe Snta1 Snx10 Snx11 Snx18 Snx25 Snx4 Snx5 Snx7 Snx8
Snx9 Sod2 Sos1 Sowahc Sp1 Sp3 Spag4 Spag5 Spag9 Spast Spata1 Spata17 Spata31e2 Spata6 Spata6l Specc1 Spg11 Spire2 Spopl Spry2 Sptbn1 Sptlc1 Src Srcap Srd5a3
Srebf1 Srek1ip1 Srgn Sri Srm Srp14 Srp19 Srpk2 Srpra Srr Srrd Srrm1 Srrm2 Srrm3 Srrt Srsf1 Srsf11 Srsf2 Srsf5 Srsf6 Srsf9 Srxn1 Ss18 Ssb Ssbp1
Ssbp3 Ssrp1 Sst St13 St3gal6 St7 St7l Stag1 Stag2 Stambpl1 Stard13 Stard3nl Stard4 Stard6 Stat3 Stau1 Stc2 Steap1 Steap2 Stil Stk11 Stk17b Stk38 Stk40 Stmn1
Stoml2 Stx5a Stxbp1 Stxbp4 Stxbp5l Sub1 Sugct Sugp1 Sun1 Sun2 Suox Supt3 Supt4a Supv3l1 Surf1 Surf2 Suv39h1 Suv39h2 Svop Syn1 Syn2 Syncrip Syndig1l Syne3 Syngr1
Synj1 Synpo Sys1 Syt10 Syt14 Syvn1 Szt2 Tab2 Tacc1 Tacc3 Tada2a Tada3 Taf10 Taf12 Taf15 Taf3 Taf4 Taf5l Taf6 Taf6l Taf8 Taf9 Tal1 Tamm41 Tanc1
Tanc2 Tapt1 Tarbp2 Tardbp Tatdn2 Tax1bp1 Tax1bp3 Tbc1d14 Tbc1d17 Tbc1d25 Tbccd1 Tbcel Tbck Tbpl1 Tbrg1 Tbx15 Tbx5 Tcea1 Tcf12 Tcf25 Tcf3 Tcf4 Tcf7l2 Tcp11 Tcp11l2
Tcp11x2 Tcte2 Tctn1 Tdp2 Tdrd7 Teddm2 Tef Tent4a Tent5a Tent5d Terf2 Tesmin Tex10 Tex13b Tex261 Tfb2m Tfdp1 Tfg Tgfb2 Tgfbrap1 Tgif1 Thap12 Thap2 Them6 Thoc3
Thoc7 Thrap3 Thsd7a Thumpd2 Thyn1 Tia1 Tigd5 Timeless Timm17b Timm23 Tiprl Tirap Tjp1 Tlcd2 Tlcd3a Tle1 Tle4 Tlk1 Tlk2 Tln1 Tm2d1 Tm2d2 Tm9sf4 Tmbim1 Tmbim4
Tmcc2 Tmed10 Tmed2 Tmed7 Tmem128 Tmem129 Tmem135 Tmem165 Tmem167 Tmem167b Tmem170 Tmem179 Tmem179b Tmem183a Tmem184b Tmem186 Tmem198 Tmem198b Tmem214 Tmem222 Tmem243 Tmem245 Tmem258 Tmem260 Tmem267
Tmem268 Tmem38b Tmem39b Tmem42 Tmem60 Tmem62 Tmem87b Tmem8b Tmem94 Tmem9b Tmf1 Tmsb10 Tmx2 Tmx4 Tnfaip8 Tnks2 Tnpo1 Tnpo2 Tnr Tnrc18 Tnrc6a Tns3 Tomm70a Tomt Top2b
Top3b Tor1aip1 Tor1aip2 Tor1b Tox Tox4 Tpbg Tpgs1 Tph2 Tpk1 Tpm2 Tpt1 Tpx2 Traf7 Trak2 Trappc11 Trappc14 Trappc4 Trappc8 Trdmt1 Trim13 Trim2 Trim3 Trim32 Trim37
Trim44 Trim59 Trim8 Triobp Trip12 Trmo Trmt10a Trmt2a Trp53bp1 Trp53inp1 Trp53inp2 Trpc4ap Trpc7 Trpm8 Trps1 Tsc22d1 Tsc22d2 Tsfm Tsg101 Tsnax Tspan12 Tspan4 Tspan5 Tspan9 Tsr3
Tssk6 Tst Ttc14 Ttc21b Ttc3 Ttc33 Ttc39d Ttc41 Ttc9b Ttc9c Tti1 Ttk Ttll13 Ttll5 Ttll7 Tubb4b Tubd1 Tubg1 Tulp4 Tusc2 Tusc3 Tvp23b Txndc16 Txndc5 Txndc9
Txnl4b Tyw5 Tzmp1 U2af1l4 Uaca Uap1l1 Uba1 Uba3 Uba6 Uba7 Ubac1 Ubap2l Ubb Ube2a Ube2b Ube2d2a Ube2d3 Ube2e1 Ube2e2 Ube2f Ube2i Ube2j1 Ube2j2 Ube2m Ube2v1
Ube2v2 Ube3a Ube4b Ubl3 Ublcp1 Ubn1 Ubp1 Ubr1 Ubtd1 Ubtd2 Ubtfl1 Ubxn1 Ubxn2a Uchl3 Uchl5 Uck1 Uck2 Ufl1 Ufm1 Ugcg Uggt1 Ugp2 Ugt8a Ulk2 Ulk3
Unc119 Unc119b Unc13a Unc13b Unkl Uqcc2 Uqcc5 Uqcr11 Uqcrc1 Uqcrc2 Uqcrh Uqcrq Urb2 Urm1 Uros Usf1 Usf2 Uso1 Usp1 Usp13 Usp19 Usp21 Usp34 Usp4 Usp40
Usp46 Usp53 Usp8 Utp11 Utp18 Utp23 Utp4 Utp6 Uxs1 Vamp2 Vamp4 Vars1 Vav3 Vdac1 Vdr Vegfa Vegfc Vezf1 Vgf Vgll3 Vip Vkorc1l1 Vopp1 Vpreb1a Vps13b
Vps26a Vps26c Vps35 Vps4b Vps53 Vps54 Vrk2 Vwa8 Vwc2l Wac Wapl Wasf1 Wasf2 Washc1 Wasl Wbp11 Wdfy1 Wdhd1 Wdr12 Wdr26 Wdr4 Wdr41 Wdr47 Wdr70 Wdr73
Wdr77 Wdsub1 Wdtc1 Wfdc3 Wfs1 Wiz Wnk2 Wrn Wtap Xbp1 Xiap Xpnpep3 Xpo1 Xpo4 Xpo6 Xpot Xrcc1 Xrcc2 Xrcc4 Xrcc6 Yaf2 Yap1 Yars1 Yars2 Ybx3
Yif1a Yif1b Yipf2 Ylpm1 Yme1l1 Yod1 Ypel5 Yrdc Ythdc1 Ythdf2 Ywhab Ywhae Ywhah Ywhaq Ywhaz Zbed6 Zbtb1 Zbtb11 Zbtb14 Zbtb2 Zbtb25 Zbtb26 Zbtb34 Zbtb35 Zbtb37
Zbtb4 Zbtb40 Zbtb41 Zbtb44 Zbtb5 Zbtb6 Zbtb7a Zbtb8os Zc3h10 Zc3h12c Zc3h13 Zc3h4 Zc3h6 Zc3h7a Zcchc17 Zcchc4 Zcchc8 Zdhhc16 Zdhhc17 Zdhhc18 Zdhhc2 Zdhhc21 Zdhhc24 Zdhhc3 Zdhhc5
Zdhhc6 Zdhhc7 Zdhhc8 Zeb1 Zer1 Zfand2b Zfand3 Zfand5 Zfas1 Zfat Zfc3h1 Zfp11 Zfp13 Zfp174 Zfp219 Zfp236 Zfp24 Zfp248 Zfp266 Zfp27 Zfp346 Zfp354c Zfp358 Zfp362 Zfp384
Zfp395 Zfp422 Zfp426 Zfp451 Zfp456 Zfp513 Zfp518a Zfp526 Zfp532 Zfp568 Zfp57 Zfp579 Zfp580 Zfp62 Zfp639 Zfp644 Zfp653 Zfp68 Zfp69 Zfp692 Zfp706 Zfp710 Zfp740 Zfp768 Zfp770
Zfp866 Zfp871 Zfp942 Zfp949 Zfp963 Zfp994 Zfpm2 Zfyve27 Zfyve9 Zhx1 Zhx2 Zhx3 Zkscan3 Zkscan6 Zkscan8 Zmiz2 Zmynd11 Zmynd19 Zmynd8 Znfx1 Znhit1 Znhit6 Znrf1 Znrf2 Zranb2
Zranb3 Zscan10 Zscan25 Zswim7 Zwint Zzef1

Transcription factor: Chd1 (chromodomain helicase DNA binding protein 1)
